# detection of hot stimulus involved in thermoception (GO:0120168)

Organism: Mus musculus
Source: miEAA, GO Annotations indirect mature

microRNAs (1):
mmu-miR-301b-3p
